Organism: Homo sapiens
Source: Enrichr library Rummagene transcription factors
Set type: gene sets mined from supplementary tables of open-access papers
Resource: https://rummagene.com/

Genes (33):
- BTBD18 (BTB domain containing 18)
- BTBD10 (BTB domain containing 10)
- BTBD2 (BTB domain containing 2)
- BTK (Bruton tyrosine kinase)
- BTBD1 (BTB domain containing 1)
- BTBD16 (BTB domain containing 16)
- BTD (biotinidase)
- BTN2A3P (butyrophilin subfamily 2 member A3, pseudogene)
- BTNL9 (butyrophilin like 9)
- BTG3 (BTG anti-proliferation factor 3)
- BUB1 (BUB1 mitotic checkpoint serine/threonine kinase)
- BTN1A1 (butyrophilin subfamily 1 member A1)
- BTBD9 (BTB domain containing 9)
- BTG1 (BTG anti-proliferation factor 1)
- BTN2A1 (butyrophilin subfamily 2 member A1)
- BTF3 (basic transcription factor 3)
- BTC (betacellulin)
- BTBD8 (BTB domain containing 8)
- BUB1B (BUB1 mitotic checkpoint serine/threonine kinase B)
- BTLA (B and T lymphocyte associated)
- BTAF1 (B-TFIID TATA-box binding protein associated factor 1)
- BTBD3 (BTB domain containing 3)
- BTRC (beta-transducin repeat containing E3 ubiquitin protein ligase)
- BTBD19 (BTB domain containing 19)
- BTG2 (BTG anti-proliferation factor 2)
- BTF3L4 (basic transcription factor 3 like 4)
- ABTB3 (ankyrin repeat and BTB domain containing 3)
- BTBD6 (BTB domain containing 6)
- BTG4 (BTG anti-proliferation factor 4)
- BTN2A2 (butyrophilin subfamily 2 member A2)
- BTBD7 (BTB domain containing 7)
- BTNL2 (butyrophilin like 2)
- BTBD17 (BTB domain containing 17)

Set: PMC10247733-41408 2023 863 MOESM2 ESM.pdf-45-BSX BSX
Study: PMC10247733
